Phenotype: abnormal acetabulum morphology
Species: Mus musculus
Database: Mouse Genome Informatics, Mammalian Phenotype annotations of single-gene genotypes
Description: any structural anomaly of the large cup-shaped cavity on the anterolateral aspect of the pelvis that articulates with the femoral head to form the hip joint; it is formed by the three bones of the pelvis (the ischium, ilium and pubis) and is the socket portion of the ball-and-socket hip joint
Identifier: MP:0030830
Synonyms: abnormal acetabular cavity morphology; abnormal acetabular region morphology; abnormal acetabular socket morphology; abnormal cotyloid cavity morphology; abnormal hip socket morphology
Parent terms: is a abnormal pelvic girdle bone morphology; is a abnormal hip joint morphology

Genes whose perturbation gives this phenotype (3):
- Gsc (goosecoid homeobox): Gsc<tm1Pgr>/Gsc<tm1Pgr> PMID:9533949
- Hoxc10 (homeobox C10): Hoxc10<tm1Emca>/Hoxc10<tm1Emca> PMID:19623272
- Phex (phosphate regulating endopeptidase homolog, X-linked): Phex<Ska1>/Phex<Ska1> PMID:12414538; Phex<Ska1>/Phex<+> PMID:12414538; Phex<Ska1>/Y PMID:12414538
